Organism: Homo sapiens
Source: Harmonizome dataset NURSA Protein Complexes
Set type: protein complex
Association: protein-protein complex associations by identification of protein in complex recovered using IP-MS
Measurement: protein complex by immuno-precipitation followed by mass spectrometry

Genes (97):
SMC5, PRDM10, EEF1A1, ACTG2, RPL7, TOP2A, U2AF1, NUCLEOLIN, TCOF1, FLNA, TUBB2A, CACNA1A, RBBP7, B3GLCT, LMNA, HSPA5, SLC25A31, TBC1D17, DST, HSPA2, H2BC10, MTREX, HSP90AB1, CREBBP, RPL11,
TUBB, CEP290, RPL21, PCBP2, TUBB6, CHD9, ZNF789, NPHP3, HNRNPM, RARS1, MAP4, SMARCC2, RPL14, HNRNPU, PCBP1, ACTG1, RPL7A, PBRM1, EP300, NSMCE2, TUBA1C, HSPB1, EXOSC10, NCOR1, NUMA1,
NSMCE1, HSPA8, TUBA3E, ZNF324, SMC6, DDX27, SMARCA5, DSG1, SLC19A3, HSPA6, JUP, VIM, EXOSC5, H2AC7, NSMCE4A, DSP, RPL8, SCYL1, SMARCE1, TOP2B, UBQLN4, NPM1, POLR1C, EXOSC4, CCT5,
GCN1, MAFA, EXOSC9, HSPA1B, RPL13, SNRNP200, MATR3, MKI67, TUBB4B, TBR1, HSPA1L, RPLP0, SOX9, SEC23IP, F5, EXOSC2, TOP1, TUBB7P, ANXA2, NSMCE3, NFATC2, STK24

Gene set: BL1121 (SMC6)
